Toll-like receptor 5 (TLR5)
Therapeutic Target Database, clinical trial target

Gene: TLR5
Synonyms: Toll/interleukin-1 receptor-like protein 3; TIL3
Class: Toll-like receptor
Function: Recognizes small molecular motifs named pathogen-associated molecular pattern (PAMPs) expressed by pathogens and microbe-associated molecular patterns (MAMPs) usually expressed by resident microbiota. Upon ligand binding such as bacterial flagellins, recruits intracellular adapter proteins MYD88 and TRIF leading to NF-kappa-B activation, cytokine secretion and induction of the inflammatory response. Plays thereby an important role in the relationship between the intestinal epithelium and enteric microbes and contributes to the gut microbiota composition throughout life. Pattern recognition receptor (PRR) located on the cell surface that participates in the activation of innate immunity and inflammatory response.

Drugs by highest clinical status
Phase 2: CBLB-502 (agonist)
Phase 1: Entolimod (agonist); STAT-600
